Organism: Homo sapiens
Source: ChEA3 tissue library, liver
Content: genes co-expressed with the factor in samples of this tissue

Co-expressed genes (300):
NFKB1, ARIH1, TCF4, JMJD1C, REL, SMG1, AOX2P, STAB2, GOT2P1, CHORDC1, NPAP1P6, HSPH1, SMG1P1, DNAJA4, MACF1, DNAJB6, BLOC1S6, AP000769.1, GPATCH2L, RP4-633H17.2, RP11-39E3.4, SMG1P3, MARK2P6, RPL3P6, NPM1P24,
CNKSR3, HNRNPH1, ATP5PDP4, SH2D4B, PEAK1, STARD9, RAPGEF5, RASGRP3, RAG1, KDM6B, TMEM45A, ARID1B, KMT2A, CHD2, ARHGEF7, RP11-39E3.5, SFPQ, STAB1, NUP98, MSI2, CFLAR, REV3L, ZEB2, SLC24A1, MORC4,
RP11-631M6.3, SSH1, DENND5A, PLEKHG1, RP11-361M10.3, RPAP2, UBR4, DGKE, MARK3P3, NBPF9, KMT2E, HSPD1, HERC1, HIVEP1, ANKRD36C, DNTT, SOD2, ANKRD28, RBPMS2P1, CYLD, ZSWIM6, CEP295NL, AGO3, ATP2C1, DENND3,
NFKBID, DENND4A, HLA-DQA1, USP36, ITPRIP, NFKB2, GSTO2, NONOP2, KMT2C, RP11-274J7.3, MYCBP2, MDM4, LRRTM2, EBF1, SMG1P5, RGPD1, FLYWCH1P1, MIPOL1, RSRC2, RP11-43D4.2, FAM241A, RP11-486B10.4, NIBAN3, RP11-403N16.5, AKAP13,
DDX3X, BTBD18, TRA2B, ASTL, NOPCHAP1, CTD-2396E7.7, ANKLE2, ZFC3H1, PPP1R16B, PTPRE, RP1-168P16.3, TRPM5, MARK2P17, SKINT1L, RPL7P7, MARK2P8, NR4A3, HSP90AA1, ADAMTS4, PPP1R26P1, ICAM1, PLEKHG2, KIAA1328, WDFY4, FCHSD2,
KPNA5, FOSL2, CYB5D1, CRLF2, SPAG9, NUTM2B, AC007253.1, FAM13B, CCDC171, NBPF10, HECW2, DMXL2, RPS6KA5, CIITA, PRDM2, SPATA31G1, FLT1, RAB21, SPEN, AGPAT4, BAZ1A, ATP9B, TATDN1P1, NBPF2P, CHD1,
NBPF19, GSTM3P2, BIRC6, ITPKB, LRCH3, SH2B3, HNRNPA1P68, AC013474.4, RPS16P5, RP5-1041C10.3, ZNF154, OTUD4, DISC1, ACOT11, BACH2, PSME4, FRK, PAX5, DLC1, NANOGP9, ACSM6, BRAF, USP49, RP11-1070B7.3, RP11-44D5.1,
RP11-188C12.2, RPL21P23, TBC1D8B, SYNE1, ZNF70P1, BEND4, UBR5, RP11-1006G14.5, PTPRB, XYLT1, ARID4B, ASH1L, KLF7, PRDM8, AC124914.3, HNRNPA2B1, IRAK3, INTS6, RLF, TSC22D2, ZNF460, SFT2D2, CDK17, SMG1P2, RIPOR1,
PDE4B, RBM5, INO80D, YLPM1, RP11-183E9.2, VPS13C, FUS, CTTNBP2NL, ZBTB2, LINC01347, RP11-619A10.1, NPIPB6, SHISA9, AGO2, UBXN7, RXFP4, NFAT5, KLC1, NABP1, PCNX1, ZBED6, WDPCP, UHRF2, HMBOX1, ICOSLG,
NKTR, ITPR1, BAALC, ELK3, SNX29, SBF2, HSPA1A, MIDEAS, RGPD5, ITSN2, NFATC1, EFCAB13, MED13L, PGS1, SH3BP5, KCNJ14, OGT, LDHAL6CP, SMG1P4, ATRNL1, USP34, SON, MECP2, CLK1, KAT6A,
GNA15, CCDC144BP, FMNL3, ARHGAP26, DGKH, SMCHD1, PTPN1, RP11-458D21.5, FBXO11, BMPR2, ZC3HAV1, MCTP2, ZNF736, ANKRD36, RP1-224A6.8, LRRC49, IRF1, RICTOR, CTD-2554C21.2, TTBK2, TANC2, CCNT1, ZBTB1, FAM168A, IL3RA,
PRICKLE2, UBR1, NUTM2D, PCSK7, HNRNPU, AC073410.1, RP11-16E23.4, VPS53, ASTN2, AC109344.1, ANKRD44, GNAI3, UPP1, SYNGAP1, LRCH1, LRP2BP, LRRFIP1, SCN3B, ADAMTSL3, ZNF141, RGPD8, NANOGP2, KNOP1P4, RTP5, ZNF621

Transcription factor: HIVEP2 (HIVEP zinc finger 2)
